Organism: Homo sapiens
Source: Enrichr library Jensen COMPARTMENTS
Set type: proteins located in a subcellular compartment
Resource: http://compartments.jensenlab.org/

Genes (64):
PLIN3 RAB7A TRAP1 HSD17B11 DGAT2 ANXA2 PNPLA3 CIDEB CYB5R3 FABP4 LDAH G0S2 CAV1 LIPE LSS LPCAT1 SPAST PLIN1 SIGMAR1 ALOX15 GIMAP2 PNPLA4 PLIN5 NSDHL FAF2
HILPDA ATG2B LPCAT2 PITPNM1 CIDEC GBF1 ALDH3B2 RAP1B CKAP4 PNPLA1 RAB3GAP1 PRPF19 VCP BCAP31 ABHD4 IRAK1 STARD13 TMT1A ACSL4 EHD1 RAB5C PLIN4 HSD17B13 FAAH2 AIFM2
ATG2A ACSL3 REPIN1 GIMAP7 LMLN SCCPDH ABHD5 PNPLA5 PNPLA2 SPART PLIN2 GAPDH RSAD2 TRAF6

Gene set: Lipid particle
